Viral_Pazienza08_88genes
Homo sapiens, GeneSigDB

Table 2. Fold change in transcript levels (by microarray analysis) in Huh-7 cells transfected with the genotype 3a core protein vs cells expressing the green fluorescence protein-expressing vector

Tissue: Viral
Study organism: Human
Platform: affy_U133Plus2
Source paper: PMID 18803589, Table21

Genes (85):
- PGM2L1 (phosphoglucomutase 2 like 1)
- DKK3 (dickkopf Wnt signaling pathway inhibitor 3)
- RPS6KC1 (ribosomal protein S6 kinase C1)
- AUTS2 (activator of transcription and developmental regulator AUTS2)
- CDYL (chromodomain Y like)
- SPP1 (secreted phosphoprotein 1)
- ABCA1 (ATP binding cassette subfamily A member 1)
- MAP4K4 (mitogen-activated protein kinase kinase kinase kinase 4)
- ACVR1 (activin A receptor type 1)
- OSBPL10 (oxysterol binding protein like 10)
- PAXBP1 (PAX3 and PAX7 binding protein 1)
- FNBP1 (formin binding protein 1)
- FAF2 (Fas associated factor family member 2)
- CYP26B1 (cytochrome P450 family 26 subfamily B member 1)
- PHF13 (PHD finger protein 13)
- PLPP3 (phospholipid phosphatase 3)
- TOPBP1 (DNA topoisomerase II binding protein 1)
- ZNF236 (zinc finger protein 236)
- ENAH (ENAH actin regulator)
- NPPB (natriuretic peptide B)
- AGO4 (argonaute RISC component 4)
- TNPO3 (transportin 3)
- FNDC3B (fibronectin type III domain containing 3B)
- NEXN (nexilin F-actin binding protein)
- MFHAS1 (multifunctional ROCO family signaling regulator 1)
- RBAK (RB associated KRAB zinc finger)
- PANK2 (pantothenate kinase 2)
- EDN1 (endothelin 1)
- PUM1 (pumilio RNA binding family member 1)
- TENT4A (terminal nucleotidyltransferase 4A)
- ZXDC (ZXD family zinc finger C)
- SOCS7 (suppressor of cytokine signaling 7)
- APP (amyloid beta precursor protein)
- SYNJ2 (synaptojanin 2)
- ZNF639 (zinc finger protein 639)
- TCF7L2 (transcription factor 7 like 2)
- SLC16A7 (solute carrier family 16 member 7)
- KHDRBS1 (KH RNA binding domain containing, signal transduction associated 1)
- ACTR10 (actin related protein 10)
- MARCKS (myristoylated alanine rich protein kinase C substrate)
- TNFRSF9 (TNF receptor superfamily member 9)
- SIX1 (SIX homeobox 1)
- CEP350 (centrosomal protein 350)
- DLG1 (discs large MAGUK scaffold protein 1)
- CDKN3 (cyclin dependent kinase inhibitor 3)
- FGFR3 (fibroblast growth factor receptor 3)
- AKAP13 (A-kinase anchoring protein 13)
- ASXL1 (ASXL transcriptional regulator 1)
- PSMD1 (proteasome 26S subunit, non-ATPase 1)
- KLF5 (KLF transcription factor 5)
- ITGA9 (integrin subunit alpha 9)
- SLC38A1 (solute carrier family 38 member 1)
- PDGFRA (platelet derived growth factor receptor alpha)
- YWHAB (tyrosine 3-monooxygenase/tryptophan 5-monooxygenase activation protein beta)
- GOLGA2 (golgin A2)
- DLG5 (discs large MAGUK scaffold protein 5)
- HECA (HECA ribonucleoprotein granule regulator)
- MAP2K4 (mitogen-activated protein kinase kinase 4)
- AGO2 (argonaute RISC catalytic component 2)
- PRKRA (protein activator of interferon induced protein kinase EIF2AK2)
- A1CF (APOBEC1 complementation factor)
- SOD2 (superoxide dismutase 2)
- RABGAP1 (RAB GTPase activating protein 1)
- PABPN1 (poly(A) binding protein nuclear 1)
- HIPK3 (homeodomain interacting protein kinase 3)
- SCD (stearoyl-CoA desaturase)
- GRB10 (growth factor receptor bound protein 10)
- CREBZF (CREB/ATF bZIP transcription factor)
- IRF2BP2 (interferon regulatory factor 2 binding protein 2)
- USP40 (ubiquitin specific peptidase 40)
- SMAD6 (SMAD family member 6)
- TNPO1 (transportin 1)
- TGFBR1 (transforming growth factor beta receptor 1)
- JADE2 (jade family PHD finger 2)
- FRAT1 (FRAT regulator of Wnt signaling pathway 1)
- KLHDC2 (kelch domain containing 2)
- POLG (DNA polymerase gamma, catalytic subunit)
- TTC3 (tetratricopeptide repeat domain 3)
- ACER3 (alkaline ceramidase 3)
- SPTBN1 (spectrin beta, non-erythrocytic 1)
- CAMSAP1 (calmodulin regulated spectrin associated protein 1)
- APOC1 (apolipoprotein C1)
- UACA (uveal autoantigen with coiled-coil domains and ankyrin repeats)
- EGFR (epidermal growth factor receptor)
- KAT2B (lysine acetyltransferase 2B)
